Kinase: CK2A2/CSNK2A2
Species: Homo sapiens
Database: PTMsigDB
Category: kinase substrate sites curated by PhosphoSitePlus

Substrates and sites (11):
- CCNH (cyclin H): T315
- CDC37 (cell division cycle 37, HSP90 cochaperone): S13
- CSNK2B (casein kinase 2 beta): S3; S2
- CTNNB1 (catenin beta 1): T112; T102; S29
- HSF1 (heat shock transcription factor 1): T142
- NKX3-1 (NK3 homeobox 1): T93; T89
- SMC3 (structural maintenance of chromosomes 3): S1067
- SRPK1 (SRSF protein kinase 1): S555; S51
- TP73 (tumor protein p73): T27
- TYMS (thymidylate synthetase): S124
- XRCC1 (X-ray repair cross complementing 1): T523; T488; S485; S518; T519
